# Sm spliceosomal proteins (SNRP)

Organism: Homo sapiens
Source: HGNC gene groups

Sm and like-Sm (LSm) proteins belong to an ancient family of RNA-binding proteins represented in all three domains of life. Members of this family form ring complexes on specific sets of target RNAs and have critical roles in their biogenesis, function and turnover. These proteins are a part of several small nucleolar ribonucleoprotein complexes (snRNPs) involved in pre-mRNA splicing.    References: PMID:18687770, PMID:17381311.

Members (8):
SNRPN, SNRPB, SNRPD3, SNRPD1, SNRPG, SNRPF, SNRPD2, SNRPE

Identifier: HGNC group 1255
Parent terms: subgroup of U11 small nuclear ribonucleoprotein; subgroup of U5 small nuclear ribonucleoprotein; subgroup of U1 small nuclear ribonucleoprotein; subgroup of U4/U6 small nuclear ribonucleoprotein particle; subgroup of U2 small nuclear ribonucleoprotein; subgroup of U11/U12 di-snRNP
